# protein localization to cytoplasmic microtubule plus-end

Organism: Candida dubliniensis CD36
Source: Gene Ontology annotations
Aspect: biological process
Evidence codes: IEA electronic annotation

A process in which a protein is transported to, or maintained in, a location at a cytoplasmic microtubule plus-end.

Genes annotated directly (1):
- CD36_87640 (uncharacterized protein): acts upstream of or within, IEA

Identifier: GO:1904518
Synonyms: protein localisation in cytoplasmic microtubule plus-end; protein localisation to cytoplasmic microtubule plus-end; protein localization in cytoplasmic microtubule plus-end
Parent terms: is a protein localization to microtubule plus-end; is a protein localization to cytoplasmic microtubule
